Organism: Gallus gallus
Source: Gene Ontology annotations
Aspect: biological process
Evidence codes: IEA electronic annotation

Genes annotated directly: involved in, IEA (5):
PARK7, DDX5, RNF6, RNF14, EP300

Further genes annotated to more specific terms (10):
- NCOR1 (nuclear receptor corepressor 1)
- SIRT1 (sirtuin 1)
- SMARCA4 (SWI/SNF related, matrix associated, actin dependent regulator of chromatin, subfamily a, member 4)
- TCF7L2 (transcription factor 7-like 2 (T-cell specific, HMG-box))
- HEYL (hes related family bHLH transcription factor with YRPW motif like)
- FOXP1 (forkhead box P1)
- NCOR2 (nuclear receptor corepressor 2)
- SFRP1 (secreted frizzled related protein 1)
- DAB2 (DAB adaptor protein 2)
- HDAC1 (histone deacetylase 1)

GO term: regulation of androgen receptor signaling pathway
Any process that modulates the rate, frequency, or extent of the androgen receptor signaling pathway.
Identifier: GO:0060765
Synonyms: regulation of androgen receptor signalling pathway
Parent terms: is a regulation of intracellular steroid hormone receptor signaling pathway
Regulates: regulates androgen receptor signaling pathway
Child terms with annotated genes: negative regulation of androgen receptor signaling pathway (10)
